Transcription factor: ZNF677 (zinc finger protein 677)
Species: Homo sapiens
Database: ChEA3 tissue library, lung
Content: genes co-expressed with the factor in samples of this tissue

Co-expressed genes (300):
ZNF793 ZNF665 ZNF506 ZNF844 ZKSCAN3 CALN1 ZNF681 RP11-231P20.2 LRRC57 RP11-307A17.2 TSSC2 ZNF667 ZNF568 CA5A ZNF788P ZNF345 FAM221A NANOG ZNF585A ZNF556 SIGLEC8 PLEKHD1 TPH2 GALR1 CYB5R5
HINFP KIF6 ABRAXAS1 ZNF383 ZNF716 ZNF169 KIR3DX1 SLC24A2 RP5-1000K24.2 CFAP92 CHRNA7 PDE6A ZNF726 DRAXIN ZNF493 OPRD1 ASPA C2orf81 ZBTB8A ZBTB8B IGHVII-30-43 LRRTM4 RPS6KA5 ZNF585B GYG2P1
EYS ZNF445 RP1L1 FOXL2NB TCAF2 ZNF843 MCF2L2 ZNF813 COL28A1 ZNF626 ANKRD20A19P MGAT4C ZNF555 KIAA2012 KCNK6 SNX29P2 CCDC30 TPTE2P2 ZNF785 KCNB1 CTD-2554C21.2 SHC4 CCDC122 ANKLE1 SLC26A8
ZNF519 SLC51A KCNA7 AC008072.1 SCART1 NIBAN3 CFAP107 CTC-281F24.3 TYRO3 TBC1D32 FRRS1L MROH7 RP11-153M7.3 HERC2P8 RGMA RP1-76C18.1 HERC2P5 SCAI RILPL2 CYP2E1 ZNF562 C4orf36 ABHD12B NXNL2 GLIPR1L2
UNC13C ZNF670-ZNF695 NEGR1 KLHL33 GABRG3 RP11-169L17.3 RASGRP3 ZNF225 MRPS17P1 C15orf40 RP11-308D16.2 SSBP2 CRYBB2P1 GADL1 RP11-10O17.1 MYO15A SLC13A5 ZNF529 MYT1L RAD51D RP11-74M13.4 SERPINA10 DBT ZNF850 ACOT11
PCDHA4 HELB LDHAL6CP A1BG LINC02898 GNRHR2 RDH16 GFOD2 ZNF426 GHR FAM47E ZNF429 SLC7A14 SLC35E3 ZNF674 STRC OPRM1 XKR9 OR7D2 MTRFR MYLK3 GSG1 MED9 SLCO1A2 ZNF891
ZNF471 MTO1 PDE12 ZNF273 CA5B RP11-402K9.1 OR4A14P ZNF396 ASB3 CPT1C CATSPER2 ZNF549 PGM5P2 CYSLTR1 HTN3 EFCAB3 NPFFR1 FAM153B ZNF385C XKR4 CECR7 ZSCAN30 ACBD7 PPP5D1P HTN1
CCDC158 POTEC PACRGL SFXN2 NOS1 ZNF675 TCF23 SLC14A2 DNM1P46 CCDC125 CYP27C1 ACSM2B TAF8 PCDHGA6 C2orf92 L2HGDH CEACAM22P ZNF766 RP11-290L7.5 TTC7B CA6 CACNB4 RP11-111M22.2 LRTM3 ABCA9
UGT8 WTIP BBS5 CCDC169 UNC80 TMEM192 TCTN1 ZNF37BP ZNF713 ZNF208 CFAP69 RP11-192H23.4 OPHN1 ZNF527 FCRL2 ADCY2 C4BPB ZC3H11D AL023806.1 DPY19L2P2 EPPIN ACSM2A FAM227A SLC27A5 DHODH
REXO1L1P ZNF528 TMEM182 RIMS2 ZNF717 TRIM73 SLC12A3 TIAM2 AP002962.1 TSLIG3C DELEC1 GPALPP1 CT476828.21 CT476828.5 SV2C UTS2B TMEM212 CES3 WNT9B RP11-536C10.3 ABHD1 DUX4L19 ADAMTSL3 AGO3 PKD1L2
SLC22A25 CFAP97D1 ANKRD20A8P LPAL2 INO80C CHST12 SRD5A1 SPTLC3 MTAP ZNF320 HLA-L GK5 DISP2 EIF4E FOXD4L5 SPINK9 RP11-526A4.1 INPP5B ELOC CNKSR3 SYCP1 ANKRD20A3P RP11-9J18.1 TIGD1 AC008565.1
GSTM2 RP5-1063M23.3 HTRA4 OR7E94P NLRP12 CT476828.20 DUX4L26 TECRL RPL3L PARP15 GTF2IP13 ZNF826P RASEF FGF13 CATSPERG ABCC12 CYB5R4 SPP2 ZDHHC15 GRIN2B KCNG4 FAM135B AC008132.13 ALG11 IGFL4
